Ruffle
Homo sapiens, Harmonizome dataset COMPARTMENTS Text-mining Protein Localization Evidence Scores 2025

Projection at the leading edge of a crawling cell; the protrusions are supported by a microfilament meshwork. (Gene Ontology, GO_0001726)

Link: http://amigo.geneontology.org/amigo/term/GO:0001726
Set type: cellular component
Association: protein-cellular component associations from automated text-mining of biomedical literature
Measurement: association by text-mining

Genes (1000):
CDC42, RHOA, AKT1, HCLS1, CTTN, WASL, WAS, SRC, ARF6, EGF, RHOG, VCL, WASF2, PLEK2, EZR, TIAM1, CFL2, PLEK, RAB5A, MSN, FN1, DOCK1, RABIF, MYH14, RDX,
MCF2, VASP, TLN1, TLN2, WASF1, FLNA, IQGAP1, PIK3CG, NCK1, PIK3CA, PIK3CB, VAV1, CLSTN1, ABI1, DNM2, BAIAP2, VAV2, BCAR1, EGFR, ARHGDIA, CRK, GRB2, RAC2, FSCN1, PTK2,
ARF1, SLCO6A1, PFN1, PFN4, RTKN, PFN3, FZR1, ARHGEF26, PIK3C3, ARHGAP35, EPS8, SCIN, FLNB, GSN, EEA1, RHOC, FBF1, SPI1, PREX1, OCRL, FLNC, KLK4, WIPF1, LIMK1, RHOB,
INPPL1, RAB34, ARPC2, NEXN, WASF3, MYC, GAPDH, RAB11A, CAV1, PLCD1, VAV3, ASAP1, CDH17, GIT1, SH3PXD2A, ARHGEF2, SNX9, PXDN, CD44, AMBN, ROCK1, PXDNL, PALLD, MAPK3, SOS1,
AMPH, ACTN4, ARAP1, BRK1, CYTH1, CTNNB1, FBXL15, ZYX, ARHGEF6, CYTH3, INPP5B, ARHGAP1, LASP1, CYTH2, ERBB2, RALA, BIN1, CBL, ENAM, DIAPH3, SWAP70, RAPH1, LYN, PLCG1, LAMP1,
NCKIPSD, CYFIP2, RAB21, INS, CLTCL1, PLD2, RAB8A, PTK2B, CSF1, HRAS, NF2, BAIAP2L1, WDR72, CLTC, PLEKHA1, CALM3, CALML5, CALML3, CALML6, CALML4, FYN, TJP1, MMP25, SYK, EPB41,
RAB4A, ANKFY1, MTSS1, INPP5K, PLEKHG6, CDH2, SYNJ2, ITGB1BP1, ARHGAP24, TGFB1, PACSIN2, RRAS, ILK, CTBP1, ROCK2, ARHGEF4, MTOR, GIT2, NHERF1, NCKAP1L, ARF5, PTEN, AMTN, SNX5, ELMO1,
SHC1, LIMA1, JUN, TFRC, SLC24A4, INPP4B, ALS2, ARPC1B, ARF3, NCKAP1, PAK4, DNAH8, PIKFYVE, ACTN1, SYNJ1, TNF, TIAM2, ABL1, CYFIP1, EPS15, STARD13, ICAM1, FNBP1L, CDH5, USP6NL,
MTMR6, MMP14, FNBP1, CDC42BPA, IL1B, ARAP3, PIP5K1C, CD2AP, ITSN1, DOCK2, ACAP1, ARHGEF16, MMP9, SSH1, INPP4A, APPL1, SLC9A1, DOCK10, TP53, SLTM, CTNND1, VTN, PTPN12, NGF, BTK,
MICALL2, RAP2B, MARCKS, IQSEC1, CORO1A, PDGFRB, RHOQ, ARPC3, CXCL12, ASAP3, CCM2, CSK, NTRK1, PI3, SH3PXD2B, PTPN11, CORO7-PAM16, ARHGAP22, ARFIP2, TLR4, EPHA2, BAIAP2L2, RALGDS, RAB13, CD4,
NRG1, ABI2, ESR1, ITGB1, CRKL, RHOH, WHAMM, GNA13, ARPC5, CXCR4, SNX1, DNM1, MYO1B, EPS8L3, SH3KBP1, ECT2, CHN1, PRKCA, ARHGEF39, IGF1, PRKACG, PRKACB, IL6, MAP2K1, NOD1,
SLC2A4, SERPINA4, RNASE3, ERBB3, IFNG, FMNL3, ARHGEF12, FGD1, ARHGDIG, CYTH4, NCK2, APBB1IP, CCND1, LCK, NDUFAB1, PLCG2, FHOD1, CASP3, SPATA13, DOCK9, TRIP10, SPRY2, PPP1R12A, SH3YL1, NRAS,
DIAPH1, LAYN, ITGB2, ITSN2, ARHGEF1, FLOT1, CORO1C, MYO9B, CALD1, NOD2, IQGAP2, ARHGAP17, INSR, RHOF, STAT3, CCL2, PSD4, ODAPH, ACTR2, EFNA1, MMP2, ANXA2, EPN3, CXCL8, EPN2,
FMNL1, ODAM, JMY, NCF1, ITGAM, DAB2, DGKA, CYBB, SNX33, GSK3B, EXOC2, HSP90AB1, EVL, CYRIB, RAB10, ACTG1, LRPAP1, HSP90AA1, RAB35, LCP2, PIP5K1A, ADAP1, ITGB3, ARHGAP26, DLC1,
CSF2, EPS8L1, CD8A, SNAI1, GABBR2, RAB11FIP1, KRIT1, SNX18, MYO5A, BCAR3, RHOU, RND3, MYH9, MTSS2, CAPZA1, ARHGEF7, CASP1, CTSK, CAPZA2, ARF4, DBNL, PRKCZ, RAB20, MTMR2, RHOJ,
NME1, PIK3R1, MYO1A, PRKD1, AXL, LGALS3, ARHGAP44, ARHGEF11, CD63, RIN1, LPP, PELP1, ARRB1, DOCK5, FGD2, PTPRC, MYO5B, FGF7, CCL19, SNAI2, ARHGDIB, SNAP91, AKT2, AMELX, RHOBTB1,
ARHGEF25, KDR, MAPK1, ATP8A1, LGALS4, ICAM2, CSF1R, ACAP2, TMOD4, IL4, STIM1, ERVW-1, ITGAV, SORBS3, ZAP70, MTM1, CLIP1, ARHGEF28, GOLPH3, LIMS1, RIC8A, PIP4K2A, INPP5D, DGKZ, EXOC7,
CA2, NFKB1, RAP1A, ANXA5, CD47, FGF10, CDC50A, ARHGAP5, ARRB2, NCF2, KALRN, MYO1E, KDELR2, HDAC6, DOCK7, STK10, COBL, IL10, CARMIL1, GAS6, RACK1, PLS3, GGA3, RHOV, GNAQ,
ACTR3, PDPN, SPHK1, DOCK4, IGF1R, SOS2, ABL2, SKAP2, MYO18A, BRAF, VCAM1, TNFSF11, IL2, LIMK2, DAAM1, FGF9, PTS, RABGEF1, FGF18, CLEC7A, CCR7, TNK2, BCR, BCL2, SCIMP,
TRAF4, ACP5, SCARB1, FGF4, ITGA5, FGF5, TLR2, FGF17, SRF, MPZ, SLC4A2, ARAP2, PECAM1, FGF8, FGF22, FGF6, CAVIN1, FGF16, INPP5J, FGF3, MYO1F, SCARB2, CLCN7, ELMO2, FGF20,
ERVFRD-1, DBN1, ERBB4, RALB, ZEB1, ERV3-1, FGD4, MAPK8, CD36, FOS, HIP1R, KLHL41, ANXA1, CLASP2, ARFGAP1, CFTR, MTMR9, SLK, MYL2, FMNL2, EPS8L2, CNNM4, ASAP2, FARP1, FLOT2,
CYRIA, AFDN, TGFB1I1, MYO5C, AIF1, MAP3K3, MYO10, DOCK3, ADD1, MYH10, CD9, GPR68, NEDD9, NOX1, ITGAX, HCK, MTMR4, ABHD12B, TMSB4X, CCL21, PTPN1, SDC4, DGKG, PLEKHA3, GNA12,
TIRAP, MAPRE3, OCLN, SLC4A4, ACTA1, S1PR3, GIPC1, LLGL1, SELPLG, KNG1, LOC124905743, MYO6, SACK1H, DIAPH2, MYLK3, FCGR3B, RPS6KB1, PRKD3, STX4, THBS1, PRKD2, PIK3R2, AMOT, SRGAP2, RAB6A,
PREX2, FERMT3, LAMP2, RAP1B, SVIL, PLEKHM2, RND1, RCC1, SELL, FYB1, ADD3, SKAP1, EPHA1, IL18, TGFA, ADD2, EXOC4, GOLGA2, PTP4A3, CD86, NF1, SMURF1, VAMP3, UTRN, STK26,
RAB5C, HSPB1, PODXL, OR5H6, SDC1, IL1A, EIF2AK3, STK24, ARL4A, IKBKG, TRAF6, EFNB2, LIMD1, FSCN3, MACF1, PLAU, CORO1B, PRKCSH, KSR1, BECN1, PARVA, RND2, NFKBIA, RABEP1, MAPK11,
ITGAL, HSPB2, EFNA2, RAB7A, STMN1, GLB1, SH3GL1, EHD1, CLDN1, NCF4, RPS6KA1, AGAP1, EFNB1, AKAP11, LGALS8, PLAUR, NOX4, SPIRE1, FES, PGR, PARVB, VIPR1, AKAP13, RAB31, PHGDH,
HSPB3, MAPK14, MYD88, INPP5E, DENND1C, SPIRE2, IL3, RCC2, PSTPIP1, HIF1A, PVR, ENAH, CDC42EP1, CD151, ATP12A, PLA2G4F, TCHP, GRHL3, CDC42EP4, CDC42EP5, IFNB1, RHEB, CLDN7, CD81, HACE1,
BMX, RPS6KA3, YWHAZ, MAPKAPK2, ACTN3, AGFG1, EXOC8, CXXC1, TYROBP, APOE, CASR, RAB7B, SNAP23, POTEF, ARHGAP25, SPRR1A, CYBA, CDK4, TGOLN2, WDR1, CDK5, NECTIN1, PIEZO1, PKN1, RAB27A,
MAP4K4, PRG2, TAX1BP3, NTN1, EFNA4, ACTN2, NLRC4, APP, CD68, EXOC5, SUCLG2, SHH, MAP2K3, BDNF, ATP4A, RIGI, RAB40B, CLINT1, OSTM1, CTSS, PALD1, PLEC, NFATC1, RAB14, ARPC1A,
WASHC2C, SPHK2, RAPGEF3, ELMO3, SEPTIN2, HSPA4, CALCOCO2, RAB5B, GAS7, DOK1, CNRIP1, LMNA, F11R, OR52A5, RAB25, CASP8, BLOC1S6, BCL2L1, CD80, CX3CR1, ADRB2, RAB22A, FMN1, DOCK6, ARL4C,
NUMB, NEB, ORAI1, OR10A6, EXOC3, EFNB3, PIK3C2B, CD19, KIT, CDKN2A, KNSTRN, AHNAK, SIRPA, AJUBA, CAPN2, EHD3, ATG5, NOX3, EHD2, CYCS, PDGFRA, CD28, CTSD, EPHB2, SORBS2,
NHLRC2, SEPTIN6, S100A10, PLEKHM1, PPP1R9B, C3, RICTOR, WTIP, H3-5, BUB1B-PAK6, H3-7, H3C13, RAB1A, H3-4, FGR, PLEKHF2, GTPBP4, CDK1, H3-3B, PSMD5, EXOC1, S100A4, EFNA3, AGXT, PSD2,
TSC2, DAPP1, NPHS1, MRC1, PARD6A, H3C7, ARL11, PHACTR3, SEPTIN9, NHERF2, EPN1, TBC1D2, EFNA5, OPTN, GAB2, FGD5, MAPK12, HBEGF, BSG, ARHGAP10, PRKG1, MAPK13, CD40, ITGA4, RACGAP1,
CD2, GSDMD, HGS, RIPOR1, SHANK2, PROM1, KRT18, SACK1G, NOXA1, TMOD1, FPR1, CANX, PTGES2, PLA2G4A, GAP43, EPB41L5, NISCH, FGFR2, ATG16L1, CLDN4, SELENOP, KCNN4, LUZP1, PTK6, ARHGAP31,
NRP1, AIF1L, SEPTIN7, RAB40A, NOX5, IRS1, SLC4A7, LDLR, VAMP8, PIK3R5, TBC1D4, SELE, CTSA, CTRL, RAB11FIP5, S1PR2, PPME1, TRPM7, LY96, KRT8, TLR3, SLIT3, WNT5A, IL17F, KITLG,
TOX4, DCSTAMP, GRAP2, NTRK2, CLTA, FCGR2B, MAPK7, EHBP1, MAP3K10, NES, ARHGEF10, OPHN1, IRF3, SLIT2, ITPR1, CDC42EP2, TRIP6, SMAD4, PIK3C2G, DLG1, SQSTM1, AGAP2, SCAMP3, CIB1, RASIP1,
GRB7, CAV2, GFAP, SHANK3, LMTK2, ARPC4-TTLL3, ARHGEF5, FIG4, DNMBP, PIP5K1B, ULK1, CAV3, CCL3, ARPC5L, TOM1, FGF13, DHX37, EPCAM, MMP7, MMP1, RASSF3, MAP1B, ABLIM1, ARHGAP29, SOX2,
LOX, SCRIB, AGRN, TWF2, TYRO3, CSRP1, DVL1, NME2, PROC, CDC50B, RIPK2, STAT5B, EPHB4, PLEKHA2, S100A8, BDP1, SYNPO, SEMA3A, SLC25A40, SH3GL2, TMEM229A, CALCR, PI4K2B, TLR9, ITGB4,
NAV2, NUMBL, PLXNB2, CCR5, C1D, AP3B2, TGFBR2, MFGE8, SLC6A4, VAMP2, FCGR1A, ABI3, FAM107A, TJP2, PACSIN1, TMOD3, CTSB, ARL13B, HABP2, LMOD2, FBLIM1, LURAP1, PCNA, SPNS1, S1PR1,
JAK2, RPS6KA2, PTPRJ, NOXO1, RASGRP1, PFKFB3, SNX2, ATG7, PDXP, CD24, PDCD10, SMAD2, MYOCD, CD209, RASGRP2, NGEF, LRP6, MAP3K11, SEPTIN11, USP6, CD59, CD34, TLR5, MRAS, MTMR3
